# BFTC-905

Organism: Homo sapiens
Source: Harmonizome dataset COSMIC Cell Line Gene Mutation Profiles
Set type: cell line
Association: gene-cell line associations by mutation of gene in cell line
Measurement: gene mutation by data aggregation

Genes (691):
ABCA12, ABCA13, ABCC11, ABCG5, ACAD10, ACE, ACTC1, ACTR8, ADAM19, ADAMTS16, ADAMTS5, ADCY6, ADCY7, ADGRB3, ADGRL2, ADGRV1, AEBP1, AFF3, AGO2, AGRN, AGTPBP1, AHCTF1, AHNAK, AHNAK2, AIF1,
AJAP1, AKAP13, AKNA, ALAD, ALG10B, ALG12, ALPP, ANKEF1, ANKRA2, ANKRD17, ANKRD36C, ANKRD53, ANKRD62, ANKS3, ANO10, ANO7, ANPEP, APAF1, APOB, APOBEC3C, APPBP2, AQP6, ARFGEF2, ARFGEF3, ARHGAP36,
ARHGEF11, ARHGEF19, ARHGEF37, ARID2, ARPP19, ASCC3, ASL, ASRGL1, ATN1, ATXN7L1, AVIL, AVPR1B, BAG6, BAHCC1, BCAS1, BCHE, BCL9, BFSP2, BIRC6, BLM, BLTP2, BLTP3A, BMS1, BRCA1, BRINP2,
BRINP3, BSN, C20orf204, CA5B, CACNA1A, CACNA1S, CACNA2D3, CACNG6, CALR3, CAPN8, CAPNS1, CARD6, CARS1, CBR3, CBS, CCDC144A, CCDC17, CCDC81, CCDC91, CCL23, CCNB2, CCNY, CCRL2, CD163L1, CD300LB,
CDC25B, CDC34, CDC50B, CDH12, CDH16, CDH20, CDRT15L2, CDX1, CEL, CELSR2, CENATAC, CENPF, CFAP65, CFTR, CGAS, CHIA, CHML, CHN1, CHRM2, CHST12, CHST15, CIMIP2A, CIMIP2B, CLASP1, CLCN5,
CLIP1, CLUL1, CNOT1, CNST, COBL, COBLL1, COG4, COL11A1, COL1A2, COL6A3, COL9A3, CPAMD8, CPEB2, CPLX4, CPVL, CRACD, CRACR2A, CRAT, CRHR1, CRHR2, CRYBG2, CSF1R, CST2, CTBP2, CTH,
CTNNA3, CUL3, CUZD1, CXCR6, CYP1A1, CYP2A6, CYP2C8, CYP2F1, CYRIB, DACT2, DAW1, DCC, DDRGK1, DHX38, DHX8, DLG1, DNAAF10, DNAH17, DNM1L, DOCK2, DPP3, DPP9, DUOX1, DUOX2, DUSP13B,
DVL3, DYSF, E2F3, EBF2, EBF3, EDARADD, EHD1, EHD2, EIF4E3, EIF4G3, ELL, ENPP2, EPB41L1, EPB41L3, EPHX3, EPPK1, ERGIC2, ERN1, ESYT2, EVI5, FADS6, FAHD2B, FAM13B, FAM174B, FAM91A1,
FANCG, FAT3, FAT4, FBN1, FBN3, FBXW8, FCER2, FCRL4, FCRL6, FEZ1, FEZF1, FHOD1, FKBP15, FLNB, FMN2, FOXM1, FOXP1, FTMT, FUT2, FXYD5, GABBR1, GAL3ST1, GARRE1, GBA1LP, GBA2,
GCA, GEMIN6, GGT7, GIGYF1, GIPC2, GLI1, GLRA1, GLT8D2, GMNN, GNAS, GPAT2, GPR142, GPR149, GREB1, GRIA2, GSTZ1, GUSB, H1-4, H2BC11, H2BC18, HAUS5, HECTD3, HEG1, HHLA1, HLA-B,
HLA-C, HLA-DQB1, HMCN1, HMX2, HNRNPA1L2, HTR3E, HYDIN, HYOU1, IBSP, IFIH1, IFNA4, IGF2BP1, IL15RA, IL36R, IMPA1, IMPG1, IPO7, IQUB, IRAK2, ISL1, ITFG1, ITGA2B, ITGA5, ITGA9, ITPKC,
ITPR1, ITPR3, KANK3, KANSL1, KAT6B, KATNB1, KCMF1, KCNA5, KCND3, KCNH2, KCNK1, KCNK15, KCNQ5, KCNT2, KIAA0319L, KIAA0408, KIAA0586, KIF15, KIF19, KIF20B, KIF2C, KIF3A, KLHL9, KMT2C, KMT5B,
KNTC1, KRT2, KRTAP10-8, KSR2, L3MBTL4, LAT, LBP, LDAF1, LDB2, LGALS14, LGALS3, LGALS3BP, LONRF2, LRFN5, LRP1B, LRRC10, LRRC45, LRRFIP2, LZTS3, MAGEC2, MAGI2, MAN2C1, MAP1B, MAP2K3, MAP4K1,
MARS2, MATCAP1, MC5R, MCHR1, MCTP1, MDFI, MED12L, MEGF8, MGAT4B, MIA3, MICAL3, MIS18BP1, MKI67, MLLT6, MMD, MME, MOCS2, MOGAT2, MORC1, MPV17, MROH7, MRPS10, MS4A4A, MSH2, MSLN,
MTAP, MTCL1, MTMR1, MTNR1B, MTTP, MUC16, MUC17, MUC2, MUC4, MUC6, MUCL3, MUS81, MVP, MYH6, MYO19, MYO5B, MYRIP, MYT1L, N4BP1, NAA50, NACA, NAPSB, NBEA, NCKAP5, NCOR2,
NDC80, NDOR1, NDST2, NDUFV1, NEFH, NEK8, NEURL4, NFATC2, NFX1, NGFR, NGLY1, NKTR, NLGN2, NLRP8, NNT, NOL4, NOS1, NOTCH2NLA, NOTCH3, NOX3, NPAT, NPBWR2, NPSR1, NRAS, NT5C1A,
NUDT13, NUP88, NUTM2G, NXF3, OBSCN, OC90, OR10H3, OR2A12, OR2A25, OR4D9, OR52M1, OR56A1, OR5B17, OR6C4, OR7E5P, OR7G1, OR8B12, OR8I2, OR8K3, OR9I1, OSBPL3, OTOF, PADI1, PALB2, PALS1,
PAPLN, PAPOLB, PAPOLG, PARP15, PARVA, PCDH9, PCDHAC1, PCDHB11, PCF11, PCK1, PCLO, PCSK5, PDE11A, PDGFD, PEPD, PEX5L, PGGHG, PGLYRP4, PHACTR4, PHRF1, PIK3C2G, PITRM1, PKD1L2, PKHD1, PKHD1L1,
PKN1, PKP1, PLEKHG3, PLXNA3, POM121C, PPP1R10, PPP1R1C, PPP1R27, PPP1R3A, PRAG1, PRAMEF1, PRDM9, PRELP, PREX1, PRIM2, PRKAA2, PRKAR1B, PRKCB, PRKD3, PRODH2, PRR16, PSG1, PSG2, PSMC3IP, PSMG3,
PTCH1, PTGIS, PTPN12, PTPRE, PTPRN, PYCR2, PYGL, PYROXD2, QPCTL, QRICH2, R3HDM1, RALGAPA2, RALGAPB, RANBP2, RASGRP4, RBM34, RELT, RERGL, REV1, RFPL4A, RGR, RGS16, RGS9BP, RHPN2, RIMBP3,
RNF216, RNF38, ROCK1, RORA, RP1L1, RPAP2, RPL29, RPLP0, RRBP1, RSKR, RSPH3, RTN1, RTN4, RTN4IP1, RUFY2, RUNDC3B, RXRG, RYR1, RYR2, S100A14, S1PR1, SACK1A, SAMD9, SARDH, SASH1,
SCN2A, SCN5A, SDC3, SELPLG, SENP7, SEPTIN1, SEPTIN7, SETX, SGPP2, SH3PXD2B, SIK1, SIX5, SLAMF6, SLC11A2, SLC15A1, SLC22A12, SLC22A6, SLC2A8, SLC39A2, SLC4A5, SLC4A9, SLC60A2, SLC6A14, SLC75A1, SLC7A13,
SLC9A2, SLC9A3, SLC9D1, SLCO2A1, SLIT2, SLITRK3, SMAP1, SMARCA1, SNAP47, SNX30, SORCS3, SOS1, SOWAHB, SOX2, SPAG4, SPDYE1, SPEG, SPNS2, SPTAN1, SQLE, SRSF11, ST7L, ST8SIA5, STAB2, STK32C,
STRN4, SYNE1, SYT12, SYT14, SZT2, TAAR1, TAAR6, TAS1R2, TAS2R4, TAX1BP1, TBC1D23, TBC1D4, TBL3, TCEA2, TCHH, TECPR1, TECPR2, TEKT3, TEKT5, TENM4, TEX38, TGIF2, THBS1, TIMELESS, TM2D2,
TMEM168, TMEM185A, TMEM209, TMEM67, TMTC1, TNK2, TNS4, TOMM70, TP53, TPTE2, TRAK1, TRAM2, TRAPPC9, TREM2, TRIM10, TRPM2, TRPV3, TRRAP, TSKS, TST, TTLL5, TTN, TXNDC16, TYW2, U2AF2,
UBA1, UBAP1, UBE2J1, UBP1, UGT2B17, UGT3A1, UNC13A, UNC80, USO1, USP21, USP32, USP34, USP42, VAC14, VCP, VIPR2, VNN1, WASF2, WDR27, WDR31, WDR4, WDR62, WDR74, WDR90, WHRN,
WIPF3, WIPI2, WIZ, WNT4, WNT8A, WRAP73, XCR1, XIRP2, XKR7, YTHDF1, ZC3H7A, ZFAND4, ZFHX3, ZFR2, ZIC3, ZMYM5, ZMYND10, ZNF140, ZNF28, ZNF280C, ZNF345, ZNF383, ZNF426, ZNF445, ZNF461,
ZNF503, ZNF516, ZNF524, ZNF527, ZNF581, ZNF583, ZNF627, ZNF638, ZNF646, ZNF676, ZNF678, ZNF701, ZNF729, ZNF746, ZNF862, ZNFX1
